Organism: Danio rerio
Source: ZFIN single-gene phenotypes, by affected structure or process
Aspect: biological process

Genes whose perturbation gives this phenotype (79):
- unm_t30668: (quality) unm_t30668<t30668> (TU) ZDB-PUB-060606-1
- unm_t31419: (quality) unm_t31419<t31419> (TU) ZDB-PUB-060606-1
- unm_t30826: (quality) unm_t30826<t30826> (TU) ZDB-PUB-060606-1
- ttn.2 (titin, tandem duplicate 2): (decreased occurrence) ttn.2<sa787/sa787> (TL) ZDB-PUB-130425-7; (decreased occurrence) ttn.2<sa2492/+>; ttn.2<sa787/+> (TL) ZDB-PUB-130425-7
- unm_t31498: (quality) unm_t31498<t31498> (TU) ZDB-PUB-060606-1
- unm_t31299: (quality) unm_t31299<t31299> (TU) ZDB-PUB-060606-1
- tph1b (tryptophan hydroxylase 1b): (decreased efficacy) tph1b<pd249/pd249> ZDB-PUB-170817-6
- unm_t30788: (quality) unm_t30788<t30788> (TU) ZDB-PUB-060606-1
- unm_t30772: (quality) unm_t30772<t30772> (TU) ZDB-PUB-060606-1
- unm_t31032: (quality) unm_t31032<t31032> (TU) ZDB-PUB-060606-1
- unm_t30666: (quality) unm_t30666<t30666> (TU) ZDB-PUB-060606-1
- unm_t30663: (quality) unm_t30663<t30663> (TU) ZDB-PUB-060606-1
- unm_t30774: (quality) unm_t30774<t30774> (TU) ZDB-PUB-060606-1
- unm_t30678: (quality) unm_t30678<t30678> (TU) ZDB-PUB-060606-1
- cdc6 (cell division cycle 6 homolog (S. cerevisiae)): (decreased occurrence) cdc6<tsu21cd/tsu21cd> ZDB-PUB-171007-1
- unm_t31038: (quality) unm_t31038<t31038> (TU) ZDB-PUB-060606-1
- unm_t31027: (quality) unm_t31027<t31027> (TU) ZDB-PUB-060606-1
- unm_t31030: (quality) unm_t31030<t31030> (TU) ZDB-PUB-060606-1
- unm_t30672: (quality) unm_t30672<t30672> (TU) ZDB-PUB-060606-1
- trpm7 (transient receptor potential cation channel, subfamily M, member 7): (decreased magnitude) trpm7<j124e1/j124e1> ZDB-PUB-050413-15
- stk36 (serine/threonine kinase 36 (fused homolog, Drosophila)): (delayed) TU + MO1-stk36 ZDB-PUB-101222-4
- unm_t31502: (quality) unm_t31502<t31502> (TU) ZDB-PUB-060606-1
- unm_t30784: (quality) unm_t30784<t30784> (TU) ZDB-PUB-060606-1
- unm_t30676: (quality) unm_t30676<t30676> (TU) ZDB-PUB-060606-1
- unm_t31374: (quality) unm_t31374<t31374> (TU) ZDB-PUB-060606-1
- unm_t30664: (quality) unm_t30664<t30664> (TU) ZDB-PUB-060606-1
- unm_t31496: (quality) unm_t31496<t31496> (TU) ZDB-PUB-060606-1
- htt (huntingtin): (delayed) WT + MO1-htt ZDB-PUB-070629-2; (delayed) WT + MO2-htt ZDB-PUB-070629-2
- unm_t31560: (quality) unm_t31560<t31560> (TU) ZDB-PUB-060606-1
- mta3 (metastasis associated 1 family, member 3): (decreased rate) WT + MO1-mta3 ZDB-PUB-091101-28
- unm_t30827: (quality) unm_t30827<t30827> (TU) ZDB-PUB-060606-1
- itcha (itchy E3 ubiquitin protein ligase a): (decreased process quality) WT + MO1-itcha + MO2-itcha + MO4-tp53 ZDB-PUB-141105-1
- unm_t30767: (quality) unm_t30767<t30767> (TU) ZDB-PUB-060606-1
- unm_t30773: (quality) unm_t30773<t30773> (TU) ZDB-PUB-060606-1
- unm_t30669: (quality) unm_t30669<t30669> (TU) ZDB-PUB-060606-1
- unm_t30766: (quality) unm_t30766<t30766> (TU) ZDB-PUB-060606-1
- unm_t30776: (quality) unm_t30776<t30776> (TU) ZDB-PUB-060606-1
- unm_t31500: (quality) unm_t31500<t31500> (TU) ZDB-PUB-060606-1
- unm_t30673: (quality) unm_t30673<t30673> (TU) ZDB-PUB-060606-1
- unm_t31497: (quality) unm_t31497<t31497> (TU) ZDB-PUB-060606-1
- unm_t30671: (quality) unm_t30671<t30671> (TU) ZDB-PUB-060606-1
- unm_t31495: (quality) unm_t31495<t31495> (TU) ZDB-PUB-060606-1
- unm_t30768: (quality) unm_t30768<t30768> (TU) ZDB-PUB-060606-1
- unm_t30771: (quality) unm_t30771<t30771> (TU) ZDB-PUB-060606-1
- unm_t31501: (quality) unm_t31501<t31501> (TU) ZDB-PUB-060606-1
- unm_t30770: (quality) unm_t30770<t30770> (TU) ZDB-PUB-060606-1
- unm_t30786: (quality) unm_t30786<t30786> (TU) ZDB-PUB-060606-1
- oln: (delayed) oln<cz22/cz22> (AB) ZDB-PUB-080902-16
- unm_t30674: (quality) unm_t30674<t30674> (TU) ZDB-PUB-060606-1
- unm_t30769: (quality) unm_t30769<t30769> (TU) ZDB-PUB-060606-1
- unm_t30790: (quality) unm_t30790<t30790> (TU) ZDB-PUB-060606-1
- esco2 (establishment of sister chromatid cohesion N-acetyltransferase 2): (decreased process quality) esco2<hi2865Tg/hi2865Tg> ZDB-PUB-150606-7
- unm_t31298: (quality) unm_t31298<t31298> (TU) ZDB-PUB-060606-1
- unm_t31499: (quality) unm_t31499<t31499> (TU) ZDB-PUB-060606-1
- unm_t30675: (quality) unm_t30675<t30675> (TU) ZDB-PUB-060606-1
- nr3c1 (nuclear receptor subfamily 3, group C, member 1 (glucocorticoid receptor)): (decreased rate) WT + MO2-nr3c1 ZDB-PUB-160709-6
- unm_t30775: (quality) unm_t30775<t30775> (TU) ZDB-PUB-060606-1
- unm_t30679: (quality) unm_t30679<t30679> (TU) ZDB-PUB-060606-1
- unm_t31028: (quality) unm_t31028<t31028> (TU) ZDB-PUB-060606-1
- unm_t30677: (quality) unm_t30677<t30677> (TU) ZDB-PUB-060606-1
- unm_t30787: (quality) unm_t30787<t30787> (TU) ZDB-PUB-060606-1
- unm_t31037: (quality) unm_t31037<t31037> (TU) ZDB-PUB-060606-1
- unm_t30667: (quality) unm_t30667<t30667> (TU) ZDB-PUB-060606-1
- capn3b (calpain 3b): (delayed) capn3b<zju20/zju20> (AB) ZDB-PUB-200627-4
- unm_t31773: (quality) unm_t31773<t31773> (TU) ZDB-PUB-060606-1
- unm_t31052: (quality) unm_t31052<t31052> (TU) ZDB-PUB-060606-1
- unm_t31036: (quality) unm_t31036<t31036> (TU) ZDB-PUB-060606-1
- unm_t30665: (quality) unm_t30665<t30665> (TU) ZDB-PUB-060606-1
- unm_t31025: (quality) unm_t31025<t31025> (TU) ZDB-PUB-060606-1
- unm_t30785: (quality) unm_t30785<t30785> (TU) ZDB-PUB-060606-1
- unm_t31035: (quality) unm_t31035<t31035> (TU) ZDB-PUB-060606-1
- insra (insulin receptor a): (disrupted) WT + MO1-insra ZDB-PUB-080825-33
- unm_t30789: (quality) unm_t30789<t30789> (TU) ZDB-PUB-060606-1
- unm_t31033: (quality) unm_t31033<t31033> (TU) ZDB-PUB-060606-1
- itchb (itchy E3 ubiquitin protein ligase b): (decreased process quality) WT + MO2-itchb + MO4-tp53 ZDB-PUB-141105-1
- unm_t31420: (quality) unm_t31420<t31420> (TU) ZDB-PUB-060606-1
- unm_t30680: (quality) unm_t30680<t30680> (TU) ZDB-PUB-060606-1
- unm_t31031: (quality) unm_t31031<t31031> (TU) ZDB-PUB-060606-1
- unm_t30670: (quality) unm_t30670<t30670> (TU) ZDB-PUB-060606-1

Further genes annotated to more specific terms (190):
prdm14 psmb1 tps cdk9 ext2 rgd pho cga dvl2 vangl2 apobec2b vim mkn smarca4a tfr1b nos1 npr3 erbb3b wnt5b pigp agrp cdx4 tmem67 rad21a zic3
prkdc serpinh1b igf2b ncam1b ap1s1 ppp1cb dcn acvr1ba metap2b cdh2 bbs1 rtn4a cthrc1a slc4a1a ewsr1a ift20 acvr1l wnt11f2 bln dspb rpl22l1 malat1 hnrnpr impdh2 ssbp1
ndrg3a aurka porcn dkc1 fam53b ndrg3b nrg1 prickle1b igf2a mfn2 lamc1 gnptab robo2 asah1b bbs4 prdm1a mstnb syne2b pcgf1 cfl1 mapk8ip3 scrib nrp1a lurap1 apobec2a
tmem59l snai1b cspg4 med14 dspa stk25a rgs3a def6a gpc4 neurog1 ryk cln3 mkks loe fus plk4 ctnnd1 gja1b katna1 erbb2 ap2a1 dvl3a traf4a gh1 gon4lb
impdh1b col6a3 wrn dhfr olfm2a pgam2 fars2 ncam1a col19a1 setd5 ppp1cbl ppp1r12a tax1bp3 tln1 nomo tncb esr2a irs1 gle1 unm_t31000 nr5a1a uxs1 tardbpb mrrf ror2
musk figla ankrd6b kcnh1b zeb2b usp38 ascl1a trarg1a bmp2b hspa9 sox10 tbx3a dact2 shox eaf1 xylt1 rhoab foxe1 smad2 cox17 tot prickle1a ist1 gas7a rabep1
mmp13a.1 tppp2 cald1b eaf2 zfpm1 sema5a boc grna cyba scn5lab rnf25 lin28b cbsb smad4a kcnh1a cxcr4b nfia rtn4r lepr kif15 tp53 trim33l asxl1 inhbaa smn1
zar1 ndr2 pdlim7 plxna3 rab8a akap12b emx3 nphp3 spast med12 dlat slc35b2 tbx20 tfec yob

Phenotype: growth
The increase in size or mass of an entire organism, a part of an organism or a cell.
Identifier: GO:0040007
Parent terms: is a biological_process
Child terms with annotated genes: cell growth (51); filamentous growth (1); developmental growth (189)
